microRNA set: UAUUGUC
Species: Homo sapiens
Database: miEAA, miRBase Seed family mature

microRNAs (1):
hsa-miR-5701
